# REACTOME_METABOLISM_OF_AMINE_DERIVED_HORMONES

Organism: Homo sapiens
Source: MSigDB 2026.2.Hs, Reactome pathways

Metabolism of amine-derived hormones

Members (22):
- TPH1 (tryptophan hydroxylase 1)
- IYD (iodotyrosine deiodinase)
- TPO (thyroid peroxidase)
- TPH2 (tryptophan hydroxylase 2)
- DDC (dopa decarboxylase)
- DUOX2 (dual oxidase 2)
- DIO1 (iodothyronine deiodinase 1)
- DIO3 (iodothyronine deiodinase 3)
- TH (tyrosine hydroxylase)
- DIO2 (iodothyronine deiodinase 2)
- ASMT (acetylserotonin O-methyltransferase)
- DUOX1 (dual oxidase 1)
- TXNDC11 (thioredoxin domain containing 11)
- DUOXA1 (dual oxidase maturation factor 1)
- SLC5A5 (solute carrier family 5 member 5)
- DUOXA2 (dual oxidase maturation factor 2)
- TSHB (thyroid stimulating hormone subunit beta)
- CGA (glycoprotein hormones, alpha polypeptide)
- DBH (dopamine beta-hydroxylase)
- PNMT (phenylethanolamine N-methyltransferase)
- AANAT (aralkylamine N-acetyltransferase)
- CAV1 (caveolin 1)

Exact source: R-HSA-209776
